Organism: Caenorhabditis elegans
Source: Gene Ontology annotations
Aspect: biological process
Evidence codes: IMP mutant phenotype

Genes annotated directly (1):
- itr-1 (Inositol 1,4,5-trisphosphate receptor itr-1): involved in, IMP PMID:15958491

GO term: sperm ejaculation
The expulsion of seminal fluid, thick white fluid containing spermatozoa, from the male genital tract.
Identifier: GO:0042713
Parent terms: is a multicellular organismal reproductive process; part of insemination
